Organism: Homo sapiens
Source: Harmonizome dataset HMDB Metabolites of Enzymes
Set type: metabolite
Association: protein-metabolite associations by manual literature curation
Measurement: association by literature curation

Genes (34):
APOA1, APOA4, APOA5, APOB, APOC3, APOE, CD36, CEL, CES1, CETP, CPT1A, CPT1B, CPT2, DGAT1, DGAT2, LIPA, LIPC, LIPE, LIPF, LIPG, LPL, MGLL, MOGAT1, MOGAT2, MOGAT3,
MTTP, P4HB, PLB1, PNLIP, PNLIPRP1, PNLIPRP2, PNPLA3, PNPLA4, SLC27A1

Gene set: TG(18:4(6Z,9Z,12Z,15Z)/22:2(13Z,16Z)/22:5(7Z,10Z,13Z,16Z,19Z))
Link: http://www.hmdb.ca/metabolites/HMDB55480
